Organism: Mus musculus
Source: miEAA, GO Annotations indirect mature

microRNAs (3):
- mmu-miR-3081-3p
- mmu-miR-3470b
- mmu-miR-668-3p

microRNA set: platelet activating factor catabolic process (GO:0062234)
